GO term: phosphatidylinositol-3,4-bisphosphate binding
Species: Xenopus laevis
Database: Gene Ontology annotations
Description: Binding to phosphatidylinositol-3,4-bisphosphate, a derivative of phosphatidylinositol in which the inositol ring is phosphorylated at the 3' and 4' positions.
Identifier: GO:0043325
Parent terms: is a phosphatidylinositol bisphosphate binding
Aspect: molecular function
Evidence codes: ISS sequence or structural similarity

Genes annotated directly (1):
- rag2.S (recombination activating gene 2 S homeolog): enables, ISS
